# TMED3

Organism: Homo sapiens
Source: miEAA, NPInter mature

microRNAs (16):
hsa-miR-593-3p, hsa-miR-3136-5p, hsa-miR-346, hsa-miR-216a-3p, hsa-miR-148a-3p, hsa-miR-362-5p, hsa-miR-3181, hsa-miR-1305, hsa-miR-301a-3p, hsa-miR-148b-3p, hsa-miR-3681-3p, hsa-miR-127-3p, hsa-miR-152-3p, hsa-miR-370-3p, hsa-miR-421, hsa-miR-532-3p
